Disease: dilated cardiomyopathy 1HH
Species: Xenopus tropicalis
Database: Alliance of Genome Resources disease annotations
Description: A dilated cardiomyopathy that has material basis in mutation in the BAG3 gene on chromosome 10q26.11.
Identifier: DOID:0110448
Synonyms: CMD1HH
Parent terms: is a autosomal dominant disease; is a dilated cardiomyopathy
Evidence codes: IEA electronic annotation

Associated genes (1):
- bag3 (BAG cochaperone 3): implicated via orthology, IEA based on BAG3 (Hsa), Bag3 (Mmu)
